Gene list: SC-66857 (DCLK1)
Species: Homo sapiens
Database: Harmonizome dataset NURSA Protein Complexes
Set type: protein complex
Association: protein-protein complex associations by identification of protein in complex recovered using IP-MS
Measurement: protein complex by immuno-precipitation followed by mass spectrometry

Genes (99):
ACLY, ACTB, ACTC1, ACTL6A, AFG3L2, ALYREF, C4B, CDC5L, CDT1, CSTA, CUL2, DCD, DDB1, DDX17, DDX21, DDX5, DDX52, DIDO1, DNM2, DOCK5, DSG1, DSP, EEF1D, EEF1G, EIF2S1,
EXOSC10, EXOSC3, EXOSC8, FIP1L1, FLNA, GMNN, GTF2I, GTF3C2, GTF3C3, H2AC8, HCFC1, HIRA, HNRNPA1, HNRNPM, HNRNPU, HSP90AB1, HSPA1B, HSPA5, HSPA8, HSPA9, IGFBP3, KIF23, KPNB1, MDC1, MTREX,
MVP, NPM1, NUMA1, PCBP2, PHGDH, POLR1G, PRPF19, PUF60, QARS, RARS1, RBM15, RBM39, RFC4, RIF1, RPL11, RPL13, RPL21, RPL3, RPL8, RPLP0, RPLP1, RPLP2, RPS27A, RPS8, RUVBL1,
S100A9, SEC16A, SF3B3, SMARCA4, SMARCB1, SMARCC2, SMC3, SNRNP200, TARDBP, TBL3, TOP1, TOP2A, TOP2B, TPR, TRIM28, TUBA1B, TUBA3E, TUBB, TUBB4B, U2AF1, U2AF2, VIM, WTAP, YBX1
